TG(15:0/22:4(7Z,10Z,13Z,16Z)/22:1(13Z))
Homo sapiens, Harmonizome dataset HMDB Metabolites of Enzymes

Link: http://www.hmdb.ca/metabolites/HMDB43581
Set type: metabolite
Association: protein-metabolite associations by manual literature curation
Measurement: association by literature curation

Genes (34):
MOGAT3, PLB1, CPT2, APOA5, PNPLA3, PNLIPRP2, LIPE, PNLIPRP1, APOB, MOGAT2, CES1, LIPC, CPT1A, CPT1B, CD36, LIPA, APOE, APOA1, APOC3, PNPLA4, LPL, SLC27A1, MOGAT1, CEL, MGLL,
LIPF, MTTP, PNLIP, DGAT1, LIPG, DGAT2, APOA4, CETP, P4HB
